GO term: AMP kinase activity
Species: Dictyostelium discoideum
Database: Gene Ontology annotations
Description: Catalysis of the reaction: ATP + AMP = 2 ADP.
Identifier: GO:0004017
Synonyms: adenylate kinase activity
Parent terms: is a nucleoside monophosphate kinase activity
Aspect: molecular function
Evidence codes: IBA biological aspect of ancestor; IEA electronic annotation; ISS sequence or structural similarity

Genes annotated directly (5):
- adkA (adenylate kinase): enables, IEA; ISS; IBA
- DDB_G0278493 (hypothetical protein): enables, IEA; IBA
- DDB_G0276407 (adenylate kinase): enables, IBA
- adkB (adenylate kinase): enables, IEA; ISS; IBA
- DDB_G0287839 (adenylate kinase): enables, IBA
